Gene list: activation of transmembrane receptor protein tyrosine kinase activity (GO:0007171)
Species: Drosophila melanogaster
Database: FlyEnrichr library GO Biological Process GeneRIF
Set type: genes linked to the term through PubMed papers that mention both

Genes (20):
Hrs, Alk, bsk, tsl, trk, Egfr, Mhc, htl, drpr, tor, chic, ind, Nf1, pnt, Ack, aop, InR, Jarid2, Ret, hh
